Organism: Homo sapiens
Source: Harmonizome dataset ENCODE Transcription Factor Binding Site Profiles
Set type: transcription factor binding site profile
Association: gene-transcription factor binding site profile associations by binding of transcription factor near transcription start site of gene in cell line
Measurement: transcription factor DNA-binding by ChIP-seq

Genes (1204):
AAMDC ABCB6 ABCC8 ABHD2 ABHD5 ABLIM2 ABTB3 ACACA ACAD8 ACAN ACD ACOT9 ACSL6 ACTA1 ACTL6B ACVR1 ACVR1C ACYP1 ADAM15 ADAM6 ADAT2 ADCYAP1 ADGRV1 ADO ADORA1
ADPRS ADRA2A AGO1 AGPAT5 AGRP AHCTF1 AHNAK2 AHSA1 AIF1L AKAIN1 AKAP12 ALG10B ALG2 ALG3 ALK ALKBH6 ALPG ALPI ALPP AMACR AMD1 AMER3 AMOTL2 ANK1 ANK3
ANKHD1 ANKHD1-EIF4EBP3 ANKRD13B ANKRD34C ANKRD37 ANKRD63 ANKS1B ANKS3 ANXA5 AP1S2 AP3B2 AP3S1 APBB1 APLN ARF4 ARHGEF19 ARL4C ARR3 ARRB1 ART4 ARVCF ASB13 ASH1L ASIC1 ASPHD1
ATAD2 ATG12 ATG2A ATOH1 ATP1A1 ATP5MC2 ATP5MF ATP5MF-PTCD1 ATP6V0A1 ATP6V1B2 ATP6V1D ATP8B1 AVPR1A AZI2 B3GAT2 B4GALNT4 B9D1 BABAM2 BARHL1 BATF2 BBC3 BCAM BCDIN3D BCLAF1 BDKRB2
BDNF BEGAIN BET1L BEX1 BEX2 BICDL1 BMF BMPR2 BMS1 BNIP1 BOD1L1 BPIFA4P BRINP1 BRSK2 BSN BSN-DT BSX BTBD17 BTF3 C10orf95 C14orf180 C19orf73 C2CD3 C2CD4A C2CD4C
C2orf76 C3orf52 C3orf80 C8orf82 C9orf72 CA10 CABP1 CACNA1B CACNG2 CACNG3 CACNG4 CADPS CALB1 CALCOCO2 CAMK2N2 CAMKV CARMIL3 CARTPT CASD1 CASKIN2 CATIP CATSPERG CATSPERZ CBLB CBLN1
CBX3 CCDC107 CCDC134 CCDC159 CCDC6 CCDC92 CCK CDC42EP2 CDH22 CDH24 CDK17 CDK19 CDK5R1 CDK5RAP1 CDKN2B CEACAM18 CEACAM5 CELF3 CELF4 CELF6 CELSR3 CEMIP CENPB CEP15 CEP350
CFAP299 CHAT CHCHD4 CHGA CHGB CHKA CHPF CHRNA2 CHRNA4 CHRNB2 CIAPIN1 CILP2 CIMIP5 CKMT2 CLCF1 CLDN4 CLDND1 CLEC10A CLIC4 CLRN1 CLRN1-AS1 CLVS1 CMAS CNDP2 CNGA3
CNOT11 CNRIP1 CNTN1 CNTN2 CNTNAP2 CNTNAP5 COA5 COL5A3 COQ2 COQ6 COQ9 CPEB2 CPLX1 CPLX2 CPLX3 CPNE4 CPNE9 CPZ CRB2 CREBL2 CREG2 CRH CRIP2 CRMP1 CRTC1
CRY2 CRYBA2 CRYGB CST6 CTNNA2 CTNNB1 CTXN2 CUEDC2 CYB5R4 CYP26A1 CYP27C1 CYP2B6 CYP2D6 CYP4F29P CYP4X1 CZIB DAPK3 DBI DBX1 DDI1 DDX1 DDX25 DDX39B DDX46 DENND1A
DENND3 DGCR8 DHX38 DHX57 DHX58 DIABLO DIDO1 DIRAS1 DISP2 DISP3 DKK3 DNAAF8 DNAH1 DNAJC9 DNAJC9-AS1 DNER DNMT3A DOCK9 DPH1 DPH2 DPH5 DPP10 DPP8 DPYSL2 DPYSL4
DRD2 DRD3 DUT DVL3 DYNLL2 E2F3 ECE2 ECSIT EDN1 EED EEF1A1 EFCAB7 EFNB1 EIF2B4 EIF2B5 EIF2S1 EIF3A EIF4E2 EIF5A ELAVL3 ELMOD3 ELOVL2 EMC6 EML2 EMP1
ENOPH1 ENOX1 EPAS1 EPC2 EPHA10 ERH ERVK13-1 ESCO1 ETNK1 EXOSC1 EXOSC3 FAM161B FAM234B FAM24A FAM43A FAM78B FAM89A FAM91A1 FAT2 FBLL1 FBXL15 FBXL16 FBXO45 FCRLB FERD3L
FGD2 FGF11 FGF12 FGF18 FGFBP3 FGFRL1 FHIP1A FIGN FIGNL2 FKBP10 FLJ33534 FMN2 FMO4 FOSL2 FOXD2 FOXN4 FRA10AC1 FREM3 FSAF1 FSTL4 FSTL5 GABARAPL2 GABBR2 GABRA1 GABRB3
GABRD GABRG2 GAD1 GAD2 GALNT13 GALNT9 GAPVD1 GAREM2 GBP1P1 GCM2 GDAP1 GDAP1L1 GDF6 GEMIN8P4 GFI1B GFM2 GHSR GID8 GINM1 GJA10 GJD2 GLP1R GLRA1 GLRA2 GLRA3
GLRX2 GLTP GLYATL3 GNAO1 GNAO1-AS1 GNG4 GNPAT GNPDA1 GOLGA7B GOT1 GPIHBP1 GPN2 GPR135 GPR158 GPR35 GPR6 GPR78 GPRC5A GPRIN1 GPS2 GRIA2 GRID1 GRIN1 GRIN2A GRIN3A
GRM1 GRM2 GRM4 GRM5 GRWD1 GSAP GSX1 GTF3C3 GUCY1A2 GUCY2EP GULP1 H1-4 H19 H2AC6 H2BC4 H2BC5 H4C2 HADHA HADHB HAUS7 HAX1 HBA2 HCN1 HCN2 HCN3
HDAC3 HDAC6 HEBP2 HES1 HES2 HES3 HEXIM2 HFM1 HHATL HIC1 HMGCR HMGCS1 HMGN2 HNF1A HNRNPA2B1 HNRNPA3 HNRNPD HNRNPDL HNRNPH3 HNRNPL HPCA HPCAL4 HPS4 HRH3 HS3ST1
HS3ST2 HSBP1 HSP90AA1 HTR1A HTR5A IFIT1B IGFN1 IGSF9 IKBKG IL10RB IL17F IL18BP IL9 INA INHBB INO80D INSM2 INSYN1 IPO13 ITGB3BP ITIH1 ITPR3 JAK1 JKAMP KCNB1
KCNC1 KCNC2 KCNH4 KCNH6 KCNH8 KCNJ6 KCNK12 KCNK3 KCNMA1 KCNQ2 KCNS2 KCNV1 KCTD14 KIAA0319L KIAA0753 KIF18B KIFC3 KLC1 KLHL2 KLHL20 KLHL25 KLHL35 KLHL42 KLHL7 KLLN
KMT2A KRT10 KRT17 KRT33A KRT71 KRT86 KRTAP4-5 L1CAM L3HYPDH LAMB2 LAMB3 LAMP5 LATS1 LBX2 LCP1 LDB3 LDLR LDLRAP1 LETMD1 LGR5 LHFPL4 LHFPL5 LHX1 LHX3 LIMD2
LIN28A LINC00273 LINC00485 LINC02870 LIPA LIPG LOC100129046 LOC100240734 LOC100507250 LOC148709 LOC200726 LOC729911 LOX LRCH1 LRCH3 LRIT2 LRP11 LRP12 LRP3 LRP6 LRRC14 LRRC24 LRRN4 LYPLA2 M6PR
MAD2L1 MADD MAFG MAFG-AS1 MAGEF1 MAL2 MAN2C1 MANEAL MAP1B MAP3K9 MAPK11 MAPK7 MAPK8IP1 MAPK8IP2 MARCHF11 MARCHF4 MATCAP1 MB21D2 MBP MCEE MCL1 MED22 MEF2D MEFV MEGF6
MEX3B MFSD12 MGAT2 MGAT5B MICU1 MID1 MIR1224 MIR124-2 MIR124-3 MIR1253 MIR1257 MIR1260A MIR1282 MIR129-2 MIR132 MIR133B MIR184 MIR212 MIR219A2 MIR219B MIR3131 MIR3186 MIR3615 MIR3648-1 MIR3649
MIR3687-1 MIR4257 MIR4310 MIR4462 MIR4519 MIR4523 MIR4685 MIR4772 MIR575 MIR591 MIR663A MIR663B MIR675 MIR7-3 MIR7-3HG MIR9-3 MISP MKI67 MMP24 MNAT1 MORN2 MOSMO MPHOSPH10 MRFAP1L1 MRPL11
MRPL44 MRPL48 MRPL51 MRPS10 MRPS16 MRPS2 MRPS22 MRPS24 MRS2 MT1DP MT1IP MTCL3 MTERF4 MTF2 MTG2 MUL1 MYEOV MYO1A MYO1D MYO7A MYRIP MYT1 NAA38 NAB2 NABP2
NALF2 NAT8B NAT9 NCAPD2 NCDN NCOA5 NCOA6 NDUFA5 NDUFC2 NDUFC2-KCTD14 NEFH NEFM NEK9 NELFA NELFB NENF NEUROD4 NEUROG2 NFASC NFE2L2 NFKB2 NHERF1 NIM1K NKX1-2 NLRP6
NMBR NMD3 NMNAT2 NMS NOA1 NOL3 NOTUM NPAS4 NPC1 NPDC1 NPPA NPPB NPTXR NR1H2 NR2C2AP NR6A1 NRBP1 NRIP1 NRSN1 NRXN1 NSA2 NSD2 NSG2 NSL1 NT5C2
NTPCR NTSR2 NUDT3 NUP107 NUP35 NXPH1 NYAP2 OAS3 OAZ1 OGA OGDHL OLFM3 ONECUT2 OOEP OPA1 OPRM1 OPTC OR10A4 OR1E1 OR1E2 OR1I1 OR2Z1 OR4X2 OS9 OSER1
OSGIN1 OSTM1 OTOF OTOP3 P2RX5 P2RX5-TAX1BP3 P2RX7 PADI4 PANX3 PAPSS1 PAQR4 PARD3B PARD6A PAX5 PAXBP1-AS1 PBLD PBX3 PCDH8 PCDHA13 PCDHGA4 PCIF1 PCLO PCSK1 PCSK1N PCSK2
PDCD1LG2 PDCD7 PDE1B PDE6D PDHA1 PDZD2 PECR PENK PEX3 PEX5L PGAM2 PGR PHF14 PHYHIPL PI15 PI4K2A PIERCE1 PIGH PIRT PITX3 PJA2 PKP1 PLA2G4C PLBD2 PLCB1
PLD2 PLEC PLEKHF1 PLEKHH3 PLPP3 PLS1 PLSCR5 PLXNB2 PMAIP1 PNMA2 PODXL2 POLR1C POLR1H POLR2A POLR2B POLR2L POLR3A POU3F1 POU4F2 POU4F3 PPA1 PPARD PPFIA3 PPM1E PPM1L
PPME1 PPP3R2 PPP4R3A PRAMEF12 PRG3 PRKCD PRLHR PRMT8 PROM1 PRSS36 PRSS45P PRSS50 PRTG PRUNE2 PRXL2B PSD PSMB6 PSMB7 PSMD14 PSMG4 PTEN PTGR1 PTPN18 PTPRN PTPRN2
PTPRO PTPRR PTPRT PUM3 PUS3 PYY2 QSER1 QSOX2 QTRT1 RAB11FIP4 RAB28 RAB37 RAB39A RAB3C RAB41 RAB6A RAB8B RABGAP1 RAI14 RAMP2 RAPGEFL1 RARRES2 RARS1 RASA3 RASGEF1A
RASL11A RBBP8NL RBKS RBM45 RBM4B RECQL4 RELL2 RESP18 REST RETSAT RFPL4B RFX4 RGS17 RGS7 RIC3 RIC8A RIMKLA RIMS1 RIMS2 RIPOR3 RMRP RNF13 RNF19B RNF213 RNF222
RNF44 ROBO3 ROPN1L RPF1 RPH3A RPL11 RPL13 RPL19 RPL29 RPL3 RPL31 RPL36AL RPL5 RPL7A RPS14 RPS15 RPS24 RPS26 RPS3 RPS6 RPS6KA6 RPS7 RPS8 RPSA RSF1
RTN2 RUNDC3A RUNDC3B RXFP3 RYR1 RYR2 S100A10 S100PBP SAMD14 SAMTOR SAP30 SARM1 SBF1 SCAMP5 SCAP SCARF1 SCD SCG2 SCG3 SCGB1D2 SCGN SCHIP1 SCN1A SCN2A SCN3B
SCN8A SCNN1G SCRT1 SCRT2 SDSL SEC11C SEC14L2 SEC14L5 SEC61B SEPHS1 SERPINA10 SERPINC1 SEZ6 SEZ6L SEZ6L2 SF1 SFN SGMS1 SHE SHISAL1 SHISAL2B SHTN1 SIRT7 SIX6 SKIC8
SKOR1 SLC17A6 SLC18A3 SLC1A4 SLC22A4 SLC25A13 SLC25A21 SLC26A4 SLC27A6 SLC30A6 SLC35B1 SLC35D3 SLC35F1 SLC35F4 SLC35G2 SLC36A4 SLC38A12 SLC38A6 SLC39A3 SLC39A9 SLC3A2 SLC4A9 SLC5A1 SLC5A4 SLC68A1
SLC6A5 SLC7A14 SLC8A2 SLC9A1 SLEAR SLED1 SLITRK1 SMG8 SMNDC1 SMPD3 SNAP25 SNHG1 SNHG12 SNORA16A SNORA44 SNORA6 SNORA61 SNORA71D SNORD15A SNORD24 SNORD25 SNORD26 SNORD27 SNORD28 SNORD29
SNORD36B SNORD43 SNORD46 SNORD55 SNORD68 SNORD88A SNORD88B SNRPD1 SNTG1 SNX1 SNX17 SNX18 SPAG9 SPAST SPATA2 SPDL1 SPINT3 SPIRE2 SPNS2 SQOR SREBF2 SRRD SRRM3 SRRM4 SST
ST8SIA3 STAT5B STAT6 STMN2 STMN3 STRIP2 STX16 STX16-NPEPL1 STXBP5L SUV39H2 SVOP SYN1 SYNDIG1L SYNJ1 SYP SYT13 SYT14 SYT4 SYT5 SYT6 TAAR5 TADA2A TAF5 TAGAP TALDO1
TAOK1 TAOK3 TATDN3 TAX1BP3 TBC1D30 TBKBP1 TCP11 TDRD10 TEDC2 TFCP2 TFRC THYN1 TIGD1 TIGD3 TIMM44 TKT TLCD3B TMED1 TMED2 TMEM121B TMEM131L TMEM145 TMEM151B TMEM169 TMEM170B
TMEM179 TMEM181 TMEM196 TMEM198 TMEM205 TMEM229A TMEM242 TMEM268 TMEM43 TMEM61 TMEM74B TMTC1 TNC TNFRSF14 TNFRSF6B TNFSF15 TNNI3 TNR TOB2 TOP3B TOR3A TPH2 TPSG1 TRAPPC8 TRIM4
TRIM47 TRIM67 TRIM9 TRIQK TRMT5 TRMT61A TRMU TRPC7 TRPV1 TSEN54 TSPAN4 TSPOAP1 TTC39B TTC9B TTLL11 TUBB2A TUBGCP5 TUSC2 TUT1 TUT7 TXNDC17 TXNL4B UBB UBE2D1 UCN
UNC13A UNC13D UNC45A UNC50 UNC5A UNC80 UNC93A USF1 USP30 USPL1 VDR VEZF1 VGF VIL1 VIP VIPAS39 VPS9D1 VSIG10L VSTM2A VSTM2L VSX1 VTI1A VTRNA1-1 VTRNA1-2 VTRNA1-3
VWC2L WASF2 WBP4 WDR11 WDR17 WDR20 WDR24 WDR53 WDR74 WDR89 WFS1 WTAP WWP2 XKR4 XKR7 XPR1 XYLB YARS1 YIF1A YIPF3 ZBTB10 ZBTB26 ZBTB4 ZBTB48 ZC3H6
ZDHHC16 ZDHHC22 ZDHHC6 ZDHHC8BP ZFP30 ZMPSTE24 ZNF10 ZNF197 ZNF274 ZNF276 ZNF282 ZNF326 ZNF367 ZNF579 ZNF595 ZNF655 ZNF664 ZNF664-RFLNA ZNF688 ZNF696 ZNF718 ZNF768 ZNF79 ZNHIT3 ZSCAN4
ZSWIM1 ZSWIM5 ZSWIM6 ZSWIM8

Set: REST_ECC-1_hg19_2
